GO term: carnitine biosynthetic process
Species: Rattus norvegicus
Database: Gene Ontology annotations
Description: The chemical reactions and pathways resulting in the formation of carnitine (hydroxy-trimethyl aminobutyric acid), a compound that participates in the transfer of acyl groups across the inner mitochondrial membrane.
Identifier: GO:0045329
Synonyms: carnitine anabolism; carnitine biosynthesis; carnitine formation; carnitine synthesis; vitamin Bt biosynthesis; vitamin Bt biosynthetic process
Parent terms: is a amino-acid betaine biosynthetic process; is a carnitine metabolic process
Aspect: biological process
Evidence codes: IBA biological aspect of ancestor; IDA direct assay; IEA electronic annotation; ISO sequence orthology; ISS sequence or structural similarity; TAS traceable author statement

Genes annotated directly (6):
- Slc25a45 (solute carrier family 25, member 45): involved in, IEA; ISO
- Acadm (acyl-CoA dehydrogenase medium chain): involved in, ISO
- Tmlhe (trimethyllysine hydroxylase, epsilon): acts upstream of or within, ISO | involved in, IDA PMID:11431483; TAS PMID:11431483; IEA; ISS; 2 more
- Aldh9a1 (aldehyde dehydrogenase 9 family, member A1): involved in, TAS PMID:10702312; IBA; IEA; ISO
- Bbox1 (gamma-butyrobetaine hydroxylase 1): involved in, TAS PMID:10526231; IEA; ISS; IBA; 2 more
- Shmt1 (serine hydroxymethyltransferase 1): involved in, ISO
